Organism: Homo sapiens
Source: Harmonizome dataset GTEx Tissue-Specific Aging Signatures
Set type: tissue sample
Association: gene-tissue sample associations by differential expression of gene across tissue samples
Measurement: gene expression by RNA-seq

Increased expression (6):
- KATNBL1 (katanin regulatory subunit B1 like 1)
- IRF2BP2 (interferon regulatory factor 2 binding protein 2)
- RAB28 (RAB28, member RAS oncogene family)
- NR4A2 (nuclear receptor subfamily 4 group A member 2)
- ZMAT3 (zinc finger matrin-type 3)
- INPP5D (inositol polyphosphate-5-phosphatase D)

Decreased expression (4):
BCL9, ZNF275, TENM1, ZBTB39

Set: GTEx Prostate 20-29 vs 50-59
aging signature described by "GTEx [Tissue] [Background Age] vs [Sample Age]" (Genotype Tissue Expression)
